BORC complex
Gallus gallus, Gene Ontology annotations

A protein complex that is involved in positioning of the lysosome within the cytoplasm and which is composed of BLOC1S1, BLOC1S2, BORCS5, BORCS6, BORCS7, BORCS8, KXD1 and SNAPIN. The BORC complex recruits ARL8 at the cytosolic face of lysosomes and couples them to microtubule plus-end-directed kinesin motors.

Identifier: GO:0099078
Parent terms: is a intracellular protein-containing complex
Aspect: cellular component
Evidence codes: IBA biological aspect of ancestor; IEA electronic annotation; ISS sequence or structural similarity

Genes annotated directly (6):
- A0A8V1A7G7: part of, IBA
- BLOC1S1 (biogenesis of lysosomal organelles complex 1 subunit 1): part of, IEA
- BORCS5 (BLOC-1 related complex subunit 5): part of, ISS; IBA
- BLOC1S2 (biogenesis of lysosomal organelles complex 1 subunit 2): part of, IBA; IEA
- BORCS7 (BLOC-1 related complex subunit 7): part of, IBA; IEA
- BORCS6 (BLOC-1 related complex subunit 6): part of, IBA; IEA
